# purine nucleobase metabolic process

Organism: Nakaseomyces glabratus CBS 138
Source: Gene Ontology annotations
Aspect: biological process
Evidence codes: IGI genetic interaction

The chemical reactions and pathways involving purine nucleobases, one of the two classes of nitrogen-containing ring compounds found in DNA and RNA, which include adenine and guanine.

Genes annotated directly (1):
- ADE2 (phosphoribosylaminoimidazole carboxylase ADE2): acts upstream of or within, IGI with SGD:S000005654 PMID:9602176

Further genes annotated to more specific terms (5):
- CAGL0H07887g
- CAGL0I04444g
- CAGL0J10494g
- CAGL0M13717g
- MET6 (5-methyltetrahydropteroyltriglutamate-homocysteine S-methyltransferase)

Identifier: GO:0006144
Synonyms: purine base metabolic process; purine base metabolism
Parent terms: is a nucleobase metabolic process; is a purine-containing compound metabolic process
Child terms with annotated genes: purine nucleobase biosynthetic process (5); adenine metabolic process (4)
